animal organ morphogenesis
Danio rerio, ZFIN single-gene phenotypes, by affected structure or process

Morphogenesis of an animal organ. An organ is defined as a tissue or set of tissues that work together to perform a specific function or functions. Morphogenesis is the process in which anatomical structures are generated and organized. Organs are commonly observed as visibly distinct structures, but may also exist as loosely associated clusters of cells that work together to perform a specific function or functions.

Identifier: GO:0009887
Parent terms: is a anatomical structure morphogenesis; part of animal organ development
Child terms with annotated genes: heart morphogenesis (420); gland morphogenesis (7); odontogenesis (11); skin morphogenesis (1); embryonic organ morphogenesis (563); muscle organ morphogenesis (9); animal organ formation (37); skeletal system morphogenesis (131); swim bladder morphogenesis (13); brain morphogenesis (21); trabecula formation (6); bone morphogenesis (28); cartilage morphogenesis (18); kidney morphogenesis (24); pancreas morphogenesis (5); mesenchyme morphogenesis (15); sensory organ morphogenesis (252)
Aspect: biological process
Further genes annotated only to more specific terms: 791

Genes whose perturbation gives this phenotype (1):
- ap1m2 (adaptor related protein complex 1 subunit mu 2): (disrupted) WT + MO2-ap1m2 ZDB-PUB-100726-21; (disrupted) WT + MO1-ap1m2 ZDB-PUB-100726-21
